# HIV-Associated Lipodystrophy Syndrome

Organism: Rattus norvegicus
Source: Rat Genome Database disease ontology annotations
Evidence codes: ISO sequence orthology

Defective metabolism leading to fat maldistribution in patients infected with HIV. The etiology appears to be multifactorial and probably involves some combination of infection-induced alterations in metabolism, direct effects of antiretroviral therapy, and patient-related factors.

Genes annotated directly (6):
- Lmna (lamin A/C): ISO from CTD PMID:18230615
- Il18 (interleukin 18): ISO PMID:15353983 | susceptibility, ISO PMID:20331838
- Adipoq (adiponectin, C1Q and collagen domain containing): ISO PMID:12876073
- Mmp1 (matrix metallopeptidase 1): ISO PMID:20852404
- Adrb3 (adrenoceptor beta 3): ISO PMID:10930169
- Zmpste24 (zinc metallopeptidase STE24): ISO from CTD PMID:18230615

Identifier: DOID:9008856
Synonyms: HALS; HIV Associated Lipodystrophy; HIV Lipodystrophy Syndrome
Parent terms: is a syndrome; is a human immunodeficiency virus infectious disease; is a lipodystrophy
